# Left-Sided Heart Failure

Organism: Homo sapiens
Source: Harmonizome dataset DisGeNET Gene-Disease Associations
Set type: disease
Association: gene-disease associations curated from genetic association studies
Measurement: genetic association by data aggregation from genome-wide association and other genetic association studies

Genes (122):
- ACACA (acetyl-CoA carboxylase alpha)
- ACADS (acyl-CoA dehydrogenase short chain)
- ACE (angiotensin I converting enzyme)
- ACLY (ATP citrate lyase)
- ADIPOQ (adiponectin, C1Q and collagen domain containing)
- ADRA2C (adrenoceptor alpha 2C)
- ADRB1 (adrenoceptor beta 1)
- ADRB2 (adrenoceptor beta 2)
- ADRB3 (adrenoceptor beta 3)
- AGT (angiotensinogen)
- AGTR1 (angiotensin II receptor type 1)
- ALB (albumin)
- APCS (amyloid P component, serum)
- APOC1 (apolipoprotein C1)
- APOE (apolipoprotein E)
- ATP1A3 (ATPase Na+/K+ transporting subunit alpha 3)
- ATP2A1 (ATPase sarcoplasmic/endoplasmic reticulum Ca2+ transporting 1)
- ATP2A2 (ATPase sarcoplasmic/endoplasmic reticulum Ca2+ transporting 2)
- ATP5F1D (ATP synthase F1 subunit delta)
- AVP (arginine vasopressin)
- AVPR2 (arginine vasopressin receptor 2)
- BAMBI (BMP and activin membrane bound inhibitor)
- CAT (catalase)
- CCL2 (C-C motif chemokine ligand 2)
- CCN2 (cellular communication network factor 2)
- CFD (complement factor D)
- CIDEA (cell death inducing DFFA like effector a)
- CRP (C-reactive protein)
- CS (citrate synthase)
- CSF2 (colony stimulating factor 2)
- CSF3 (colony stimulating factor 3)
- CXCL2 (C-X-C motif chemokine ligand 2)
- CXCL8 (C-X-C motif chemokine ligand 8)
- CYBB (cytochrome b-245 beta chain)
- DSP (desmoplakin)
- DSTN (destrin, actin depolymerizing factor)
- EDN1 (endothelin 1)
- EDNRA (endothelin receptor type A)
- EDNRB (endothelin receptor type B)
- ELOVL6 (ELOVL fatty acid elongase 6)
- EPHX2 (epoxide hydrolase 2)
- FASN (fatty acid synthase)
- FBLN5 (fibulin 5)
- FIP1L1 (factor interacting with PAPOLA and CPSF1)
- GATM (glycine amidinotransferase)
- GCG (glucagon)
- GDF15 (growth differentiation factor 15)
- GHRL (ghrelin and obestatin prepropeptide)
- GPX4 (glutathione peroxidase 4)
- GRK2 (G protein-coupled receptor kinase 2)
- GSK3B (glycogen synthase kinase 3 beta)
- HAND2 (heart and neural crest derivatives expressed 2)
- HIF1A (hypoxia inducible factor 1 subunit alpha)
- HMOX1 (heme oxygenase 1)
- HSPB1 (heat shock protein family B (small) member 1)
- HTR2B (5-hydroxytryptamine receptor 2B)
- IFNG (interferon gamma)
- IL1B (interleukin 1 beta)
- IL6 (interleukin 6)
- INS (insulin)
- ITGB1 (integrin subunit beta 1)
- JARID2 (jumonji and AT-rich interaction domain containing 2)
- KAT8 (lysine acetyltransferase 8)
- MAP2K7 (mitogen-activated protein kinase kinase 7)
- MSTN (myostatin)
- NFE2L2 (NFE2 like bZIP transcription factor 2)
- NOS2 (nitric oxide synthase 2)
- NOS3 (nitric oxide synthase 3)
- NOX1 (NADPH oxidase 1)
- NOX4 (NADPH oxidase 4)
- NPPA (natriuretic peptide A)
- NPPB (natriuretic peptide B)
- NPR1 (natriuretic peptide receptor 1)
- NR3C2 (nuclear receptor subfamily 3 group C member 2)
- NRG1 (neuregulin 1)
- NRIP1 (nuclear receptor interacting protein 1)
- OLR1 (oxidized low density lipoprotein receptor 1)
- PCK1 (phosphoenolpyruvate carboxykinase 1)
- PDGFRA (platelet derived growth factor receptor alpha)
- PDPK1 (3-phosphoinositide dependent protein kinase 1)
- PEBP1 (phosphatidylethanolamine binding protein 1)
- PIK3CG (phosphatidylinositol-4,5-bisphosphate 3-kinase catalytic subunit gamma)
- PLAT (plasminogen activator, tissue type)
- PNPLA2 (patatin like domain 2, triacylglycerol lipase)
- POMC (proopiomelanocortin)
- PON1 (paraoxonase 1)
- PPARG (peroxisome proliferator activated receptor gamma)
- PPARGC1A (PPARG coactivator 1 alpha)
- PPP1R1A (protein phosphatase 1 regulatory inhibitor subunit 1A)
- PRKAR2B (protein kinase cAMP-dependent type II regulatory subunit beta)
- PRKCD (protein kinase C delta)
- PRL (prolactin)
- PTGS1 (prostaglandin-endoperoxide synthase 1)
- PTGS2 (prostaglandin-endoperoxide synthase 2)
- PTH (parathyroid hormone)
- RAC1 (Rac family small GTPase 1)
- RBP4 (retinol binding protein 4)
- REN (renin)
- RETN (resistin)
- ROCK2 (Rho associated coiled-coil containing protein kinase 2)
- SCD (stearoyl-CoA desaturase)
- SERPINA5 (serpin family A member 5)
- SERPINE1 (serpin family E member 1)
- SIRT1 (sirtuin 1)
- SLC9A1 (solute carrier family 9 member A1)
- SOD1 (superoxide dismutase 1)
- SOD2 (superoxide dismutase 2)
- SOD3 (superoxide dismutase 3)
- SOX4 (SRY-box transcription factor 4)
- TBX20 (T-box transcription factor 20)
- TLR2 (toll like receptor 2)
- TNF (tumor necrosis factor)
- TNFRSF1A (TNF receptor superfamily member 1A)
- TNNT2 (troponin T2, cardiac type)
- TP53 (tumor protein p53)
- TTN (titin)
- TUBB (tubulin beta class I)
- UCN2 (urocortin 2)
- UCP1 (uncoupling protein 1)
- VEGFA (vascular endothelial growth factor A)
- VWF (von Willebrand factor)
- XDH (xanthine dehydrogenase)

Link: https://www.disgenet.org/browser/0/1/0/C0023212
